Disease: congenital hydrocephalus 1
Species: Xenopus laevis
Database: Alliance of Genome Resources disease annotations
Description: A congenital hydrocephalus that has material basis in homozygous mutation in the CCDC88C gene on chromosome 14q32.
Identifier: DOID:0070682
Synonyms: HYC1; nonsyndromic hydrocephalus, autosomal recessive 1
Parent terms: is a autosomal recessive disease; is a congenital hydrocephalus
Evidence codes: IEA electronic annotation

Associated genes (2):
- ccdc88c.L (coiled-coil domain containing 88C L homeolog): implicated via orthology, IEA based on CCDC88C (Hsa)
- ccdc88c.S (coiled-coil domain containing 88C S homeolog): implicated via orthology, IEA based on CCDC88C (Hsa)
